Organism: Homo sapiens
Source: Harmonizome dataset CCLE Cell Line Gene Expression Profiles
Set type: cell line
Association: gene-cell line associations by differential expression of gene across cell lines
Measurement: gene expression by microarray

High expression (189):
RPL10 ECI2 S100G CCDC70 SLBP SORCS3 TMEM33 MMP1 CDH20 TBC1D23 TRIM55 MPP4 KRTAP4-7 DAW1 KCNU1 LOC100130938 AOX1 DYNC2H1 STIP1 MOK KRTAP4-9 TACC3 GPR39 SPATS2 STEAP1B
H1-1 NMT2 PLCZ1 LOC100507065 TOMM34 COL13A1 LOC100505716 MACIR CAMK1G VEPH1 KRTAP4-8 CYP20A1 TRPC5 SERPINB2 SSR3 COLEC12 NUDC MROH2B CPA4 ECSCR CTPS2 ADTRP MCFD2 ESM1 ATP2B2
XIRP2 MOCS1 TIE1 NUDT5 GRPR PLEKHG7 GNPDA2 ASB1 HBBP1 LDHC CFAP54 CXCL5 NTNG1 ADGRL4 TEX55 GUF1 PTX3 ANAPC13 H1-5 CCKAR NRK CFAP45 CDH5 LETM2 PDC
FADD IL12A MTMR2 LOC100506489 ODAD2 ATL3 OR10C1 NOP14 CFAP300 DHCR7 MAP7D3 CDC123 TSLP HOXD4 BNC1 NOP14-AS1 GGT5 IHO1 METTL27 CHORDC1 LAS1L TRAV34 PFDN1 KRTAP2-2 SFT2D1
TMEM129 PRPS1L1 FASLG BCCIP NKIRAS1 LY6K CHRDL1 RGS10 ADAMTSL1 G0S2 PNPLA5 SMTN PLXNA4 CISD1 QSOX1 CCBE1 BABAM2 TBC1D29P FEZ2 UAP1 ADAM6 PEAR1 EBNA1BP2 ARHGAP24 DEPDC1
LOC152225 RPP30 LOC643923 ENTPD3 FJX1 C10orf55 IPMK DCD FGF5 LOC339298 INE1 ELK3 ADAMTS6 ECD FAM171A1 BIRC2 CEP57 PSMD10 MTAP DPPA5 OPN1SW ARHGAP42 WNK4 PRKAG2 FOXD1
NPM1 SRFBP1 HOPX HOXD-AS2 CHRNA1 CCDC190 LOC100506860 TEX56P ARHGAP18 TMPRSS15 PBOV1 ERCC6L MC1R YAP1 NTMT1 TMEM255B ROBO4 USP14 TPCN2 SFRP1 TNFRSF10D TRMT5 KCNG1 LTO1 VGLL2
ARL2 MOCS2 THOC1 HSP90AB1 GPR4 NF2 OR3A1 LINC00851 RAB3B MAPK8 PNLDC1 PAMR1 RGS4 DGAT2

Low expression (76):
- TNRC18 (trinucleotide repeat containing 18)
- JUND (JunD proto-oncogene, AP-1 transcription factor subunit)
- SZT2 (SZT2 subunit of KICSTOR complex)
- ZNF135 (zinc finger protein 135)
- H2BC14 (H2B clustered histone 14)
- ZBTB42 (zinc finger and BTB domain containing 42)
- PGAP3 (post-GPI attachment to proteins phospholipase 3)
- RNF175 (ring finger protein 175)
- ADH1C (alcohol dehydrogenase 1C (class I), gamma polypeptide)
- PNKP (polynucleotide kinase 3'-phosphatase)
- OR2M4 (olfactory receptor family 2 subfamily M member 4)
- RAB5B (RAB5B, member RAS oncogene family)
- TRAPPC6A (trafficking protein particle complex subunit 6A)
- H2BC10 (H2B clustered histone 10)
- OR3A2 (olfactory receptor family 3 subfamily A member 2)
- PRR9 (proline rich 9)
- GRAP2 (GRB2 related adaptor protein 2)
- ID2 (inhibitor of DNA binding 2)
- HECTD4 (HECT domain E3 ubiquitin protein ligase 4)
- LOC285095
- MYH1 (myosin heavy chain 1)
- LOC100506459
- ALDH3A1 (aldehyde dehydrogenase 3 family member A1)
- SIDT2 (SID1 transmembrane family member 2)
- ANKRD33 (ankyrin repeat domain 33)
- CD8A (CD8 subunit alpha)
- ECH1 (enoyl-CoA hydratase 1)
- WWOX (WW domain containing oxidoreductase)
- H2BC21 (H2B clustered histone 21)
- CASP12 (caspase 12 (gene/pseudogene))
- RBP2 (retinol binding protein 2)
- ITPK1-AS1 (ITPK1 antisense RNA 1)
- ATAD2B (ATPase family AAA domain containing 2B)
- MAZ (MYC associated zinc finger protein)
- TMEM260 (transmembrane protein 260)
- KLF13 (KLF transcription factor 13)
- ATN1 (atrophin 1)
- ZBTB1 (zinc finger and BTB domain containing 1)
- FAM117A (family with sequence similarity 117 member A)
- GARRE1 (granule associated Rac and RHOG effector 1)
- DVL3 (dishevelled segment polarity protein 3)
- REC8 (REC8 meiotic cohesin complex component)
- HRH4 (histamine receptor H4)
- HOOK2 (hook microtubule tethering protein 2)
- CACNG2 (calcium voltage-gated channel auxiliary subunit gamma 2)
- IFI30 (IFI30 lysosomal thiol reductase)
- ZNF805 (zinc finger protein 805)
- PDXDC1 (pyridoxal dependent decarboxylase domain containing 1)
- FDCSP (follicular dendritic cell secreted protein)
- ZFP36 (ZFP36 zinc finger CCCH-type)
- CABLES2 (Cdk5 and Abl enzyme substrate 2)
- ZNF592 (zinc finger protein 592)
- LIMK2 (LIM domain kinase 2)
- CXXC5 (CXXC finger protein 5)
- STX17 (syntaxin 17)
- PHACTR4 (phosphatase and actin regulator 4)
- LRRC37A3 (leucine rich repeat containing 37 member A3)
- ULK1 (unc-51 like autophagy activating kinase 1)
- PHGR1 (proline, histidine and glycine rich 1)
- VPS8 (VPS8 subunit of CORVET complex)
- UTS2B (urotensin 2B)
- ZSWIM2 (zinc finger SWIM-type containing 2)
- MAN2B2 (mannosidase alpha class 2B member 2)
- FAM167B (family with sequence similarity 167 member B)
- ZNF35 (zinc finger protein 35)
- NKIRAS2 (NFKB inhibitor interacting Ras like 2)
- ADCY8 (adenylate cyclase 8)
- MYBPC1 (myosin binding protein C1)
- GPR174 (G protein-coupled receptor 174)
- ODAD3 (outer dynein arm docking complex subunit 3)
- CPPED1 (calcineurin like phosphoesterase domain containing 1)
- DMC1 (DNA meiotic recombinase 1)
- LOC401052
- CXCL6 (C-X-C motif chemokine ligand 6)
- CPT1A (carnitine palmitoyltransferase 1A)
- CFAP47 (cilia and flagella associated protein 47)

Gene set: ES2
